testis shotgun
Homo sapiens, Enrichr library Enrichr Users Contributed Lists 2020

Set type: gene lists contributed by users
Resource: https://maayanlab.cloud/Enrichr

Genes (367):
SDF2L1, LRPAP1, TPM1, COPG2, SF3B5, BCKDK, PGK2, BLVRB, U2AF1, NPM1, PSMC3, DEFA5, SORD, MAGEB4, SAE1, CCT4, PDIA4, POLR2H, SCO1, AARSD1, ECI2, ACTR1A, NUP93, MAGEB2, GCA,
ARF5, ECI1, OGDH, EIF3K, SRSF9, CALD1, CIRBP, SRI, SNRPA1, LGALS3, DNAJA2, AGT, GOT1, CDK1, HSP90AB3P, RAB6C, DGUOK, EIF4A3, OXCT1, CREG1, PSMC5, CCAR2, LMNA, ARHGDIB, HBD,
SUCLA2, TOP2A, HSPA4L, HSP90AA1, RAB6A, HK1, TMX1, CPA3, IDH3B, RPL17, DCPS, CAPZA1, GLUD1, PSMB7, EFTUD2, NCLN, CA1, HNRNPCL2, TAX1BP3, HTRA2, TOMM40, HP, PSMB2, SF3A3, PSMD1,
SYPL1, GSTP1, FLNB, OTUB1, PHF5A, ST13P4, PDHB, LSM2, PSMB4, CBX1, XRCC6, PHB2, RPL18A, SRSF3, PSMD7, EIF3E, DIABLO, ILF2, ROPN1, TUBA8, PCBP2, TUBA3D, ELAVL1, TUBA3C, SLC25A22,
PRDX2, FUCA1, SPAG9, HNRNPC, STIP1, SSRP1, APOBEC3G, SF3B1, PABPC3, PPP1CB, APOBEC3B, RNASET2, ABAT, PRPSAP2, COPS7B, USO1, SNRPA, KIF5B, HYOU1, CTNNB1, YBX1, HDGFL1, CUL3, PDS5B, PDIA6,
LUM, PGD, CSNK2A1, PRKRA, FABP3, PLS3, MTX1, HNRNPDL, BUB3, ST13P5, SUN2, RPLP0, CNBP, SCFD1, RCN2, TRAPPC5, DDX4, NID2, HNRNPR, TGFBI, DAG1, ACADM, SSB, LANCL1, EEF1D,
UQCRC1, HNRNPH3, ASRGL1, DPEP2, SNRPB2, VCP, PABPC1, ACTC1, ACRBP, RPS18, HNRNPCL4, RPLP2, LCP1, PSMD2, PRND, HSD3B2, NUDT21, PTGES3, PSMA2, HBA2, HSPB1, SNRNP40, COL4A1, SCARB2, ARF4,
B2M, RPLP0P6, LGALS1, PSMC4, PSMA6, CCT6A, IMPA1, ROPN1B, USP39, ARL3, TAGLN, APMAP, FLOT1, SYCP3, KPNB1, LDHC, DNAJC3, MAP1S, RAE1, TUBG1, MIF, CHL1, PPT1, CCT7, RPS2,
HDDC2, TBL2, RPL24, RAB18, HIBADH, PPP6C, MDC1, MVP, TPI1, RAB14, RAB2A, HMGB2, ERH, CANX, ADH5, CTSB, ADD3, DLD, HNRNPD, PRKAR2A, TKTL1, PSMD13, VBP1, TSPYL5, CTSG,
HPR, SMARCA5, SGTA, KPNA2, RPSA2, RPSA, NAPA, OCIAD1, GDI2, SMC3, XPO1, PSMB1, CYB5R3, SPA17, PCBP1, DLST, HAGH, BCAT2, TRA2B, MYCBP, GLRX3, CALB2, ST13, INF2, EEF1B2,
ITGAV, HSD17B4, COPS8, TGM2, DYNLT1, HSD3B1, TSN, UCHL1, AHNAK, SUGT1, PARP1, CRYZL1, KPNA4, TMED5, NUDC, DCN, AZGP1, PSPC1, ACO2, GYG1, LHPP, ALB, SAMM50, COX6B1, PSMG1,
HNRNPA3, HBB, CCT3, CTNNA1, RAB5B, C3, NASP, LMAN2, HNRNPCL1, NSF, ATP6V1B2, FBL, AGA, PSMA5, POLR2E, LAMP2, TSNAX, PPIA, RAB6D, SF3A1, HSP90AB1, XRCC5, CLGN, CCT2, GOT2,
GGH, SRSF1, SPAG6, RAB5A, CAND1, HSP90AA4P, FH, RAB11B, RPL7A, DNAJB1, ZW10, NAGA, GAPDHS, RBMXL2, APOBEC3F, YBX2, ABHD10, PTGES3L-AARSD1, LACTB2, GLUD2, TLN2, MTCH2, CYB5R2, MAGEB1, HIBCH,
NIT1, CSNK2A3, PSMD11, PPP1CA, NAP1L4, DDAH1, CALR, LMNB1, SF3B6, APOBEC3D, PSMA1, RUVBL1, HBA1, RPS3A, LAMTOR1, TXNL1, ALDH2, APOBEC3H, HNRNPM, MATR3, TMED4, TRA2A, RANBP1, CBX3, ASAH1,
PDIA3, COPS6, CSE1L, STRAP, VAMP3, CHMP2A, RAN, SEC11A, RPL31, CALM1, NUCB2, HM13, CTNND1, EXOSC6, RBP1, EIF2S1, VIM
